Organism: Homo sapiens
Source: Harmonizome dataset HMDB Metabolites of Enzymes
Set type: metabolite
Association: protein-metabolite associations by manual literature curation
Measurement: association by literature curation

Genes (34):
- CEL (carboxyl ester lipase)
- PNPLA3 (patatin like domain 3, 1-acylglycerol-3-phosphate O-acyltransferase)
- DGAT1 (diacylglycerol O-acyltransferase 1)
- CPT2 (carnitine palmitoyltransferase 2)
- PNLIPRP1 (pancreatic lipase related protein 1)
- APOB (apolipoprotein B)
- MOGAT2 (monoacylglycerol O-acyltransferase 2)
- CD36 (CD36 molecule (CD36 blood group))
- MOGAT3 (monoacylglycerol O-acyltransferase 3)
- LIPG (lipase G, endothelial type)
- APOA5 (apolipoprotein A5)
- APOC3 (apolipoprotein C3)
- CETP (cholesteryl ester transfer protein)
- CPT1B (carnitine palmitoyltransferase 1B)
- CPT1A (carnitine palmitoyltransferase 1A)
- MOGAT1 (monoacylglycerol O-acyltransferase 1)
- PLB1 (phospholipase B1)
- DGAT2 (diacylglycerol O-acyltransferase 2)
- P4HB (prolyl 4-hydroxylase subunit beta)
- PNLIPRP2 (pancreatic lipase related protein 2 (gene/pseudogene))
- LPL (lipoprotein lipase)
- PNLIP (pancreatic lipase)
- MTTP (microsomal triglyceride transfer protein)
- SLC27A1 (solute carrier family 27 member 1)
- CES1 (carboxylesterase 1)
- APOA4 (apolipoprotein A4)
- APOA1 (apolipoprotein A1)
- MGLL (monoglyceride lipase)
- LIPE (lipase E, hormone sensitive type)
- LIPF (lipase F, gastric type)
- PNPLA4 (patatin like domain 4, phospholipase and triacylglycerol lipase)
- LIPC (lipase C, hepatic type)
- LIPA (lipase A, lysosomal acid type)
- APOE (apolipoprotein E)

Set: TG(22:0/20:5(5Z,8Z,11Z,14Z,17Z)/20:1(11Z))
Link: http://www.hmdb.ca/metabolites/HMDB46912
